GeneRIF Biological Term Annotations
Organism: Homo sapiens
Source: Harmonizome
Statements describing functions of genes distilled from biomedical publications

xlfxrcc4: NHEJ1, XRCC4
d85: KCNE1, UGT2B15
p53suv39h1ehmt1: EHMT1, SUV39H1, TP53
promotertranscription: GDF15, NR2F1
lilrb3: LILRB1, LILRB3
foxd3: BRAF, ERBB3, FOXD3, RND3
  forkhead box D3. This gene belongs to the forkhead family of transcription factors which is characterized by a distinct forkhead domain. Mutations in this gene cause autoimmune susceptibility 1. [provided by RefSeq, Nov 2008] (NCBI Entrez Gene Database, 27022)
otud4: OTUD4, RNF216
  OTU deubiquitinase 4. Alternatively spliced transcript variants have been found for this gene. The smaller protein isoform encoded by the shorter transcript variant is found only in HIV-1 infected cells. [provided by RefSeq, Jul 2010] (NCBI Entrez Gene Database, 54726)
trub1: DKC1, TRUB1
  TruB pseudouridine (psi) synthase family member 1. Pseudouridine is an abundant component of rRNAs and tRNAs and is enzymatically generated by isomerization of uridine by pseudouridine synthase (Zucchini et al., 2003 [PubMed 12736709]).[supplied by OMIM, Mar 2008] (NCBI Entrez Gene Database, 142940)
cnot10: CNOT10, CNOT11
  CCR4-NOT transcription complex, subunit 10.  (NCBI Entrez Gene Database, 25904)
uniplex: MCUB, SMDT1
ganetespib: HIF1A, HSP90AA1, STAT3
dia: DIAPH1, HLA-DRB1, MKI67, ROCK1, XRCC4
unc5d: NGF, TP53, UNC5D
  unc-5 homolog D (C. elegans).  (NCBI Entrez Gene Database, 137970)
evx2: EVX2, HOXD13, HOXD9
lpcat1: LPCAT1, LPCAT2
  lysophosphatidylcholine acyltransferase 1. Lysophosphatidylcholine (LPC) acyltransferase (LPCAT; EC 2.3.1.23) catalyzes the conversion of LPC to phosphatidylcholine (PC) in the remodeling pathway of PC biosynthesis (Nakanishi et al., 2006 [PubMed 16704971]).[supplied by OMIM, May 2008] (NCBI Entrez Gene Database, 79888)
ctnna1: CTNNA1, LRRTM1, LRRTM2, RELB
  catenin (cadherin-associated protein), alpha 1, 102kDa.  (NCBI Entrez Gene Database, 1495)
pvalue004: DAPK1, MGMT
diabeted: CTLA4, INS
hmgn1: HMGN1, HMGN2, MECP2, PCNA
  high mobility group nucleosome binding domain 1. The protein encoded by this gene binds nucleosomal DNA and is associated with transcriptionally active chromatin. Along with a similar protein, HMG17, the encoded protein may help maintain an open chromatin configuration around transcribable genes. [provided by RefSeq, Aug 2011] (NCBI Entrez Gene Database, 3150)
apg: AKT1, NFE2L2, PIK3CA
gammaprimed: IFNG, TNFSF10
tfe3gene: CCND1, CCND3, CDKN1A
pla1a2: ITGA2B, ITGB3, PLA1A, PLAAT3
erralphapgc1alphabased: ESRRA, PPARGC1A
hey: AKT1, ARRB1, EDN1, ESR2, ILK
bag6ubl4atrc35: BAG6, GET4, SGTA, UBL4A
hcls1: CRLS1, EZR, HCLS1, LEF1, PAK1
  hematopoietic cell-specific Lyn substrate 1.  (NCBI Entrez Gene Database, 3059)
atad3a: ATAD3A, ATAD3B, KLK3, S100B
  ATPase family, AAA domain containing 3A. ATAD3A and ATAD3B (MIM 612317) are mitochondrial membrane proteins that contribute to the stabilization of large mitochondrial DNA (mtDNA)-protein complexes called nucleoids (He et al., 2007 [PubMed 17210950]).[supplied by OMIM, Sep 2008] (NCBI Entrez Gene Database, 55210)
dapk3: DAPK3, TCP10L
  death-associated protein kinase 3. Death-associated protein kinase 3 (DAPK3) induces morphological changes in apoptosis when overexpressed in mammalian cells. These results suggest that DAPK3 may play a role in the induction of apoptosis. [provided by RefSeq, Jul 2008] (NCBI Entrez Gene Database, 1613)
exudates: CCL27, CRP, IL6R, MIR219A2, SAA1
